Organism: Danio rerio
Source: Alliance of Genome Resources disease annotations
Evidence codes: IEA electronic annotation

Associated genes (1):
- ercc5 (ERCC excision repair 5, endonuclease): implicated via orthology, IEA based on ERCC5 (Hsa), Ercc5 (Mmu)

Disease: xeroderma pigmentosum group G
A xeroderma pigmentosum that has material basis in homozygous or compound heterozygous mutation in the ERCC5 gene on chromosome 13q33.
Identifier: DOID:0110849
Synonyms: xeroderma pigmentosum, complementation group G; XP7; XPG; XPGC; XP, group G
Parent terms: is a xeroderma pigmentosum
